Transcription factor: SP2 (Sp2 transcription factor)
Species: Homo sapiens
Database: ChEA3 tissue library, brain
Content: genes co-expressed with the factor in samples of this tissue

Co-expressed genes (300):
CTD-3187F8.12, KRTAP13-2, OR5S1P, XKR3, OR51A3P, RP11-432M8.12, SNRPEP10, REXO1L6P, AL672296.1, NKAIN1P1, GPR78, ELOA2, ELOA3BP, RP11-841C19.1, NKX2-1, CRYZL1, RP11-639E23.1, CCNB1IP1P3, GAPDHP52, TAAR8, RP11-474C8.3, DUXAP5, OR14C36, MARK2P15, RP11-106E7.1,
ARL6IP1P3, RP11-330C7.3, RPL7AP23, U2SURP, PA2G4P1, RP11-624D20.1, HACL2, BTN1A1, TFEC, RP11-1018J11.1, RP1-168P16.3, ING1, CNOT9, CTDSP2, IQCF3, DHDDS, ZIK1P1, CTD-2015B23.2, PRPF8, OR52H2P, RP11-599B13.9, PPP4R1, LCN6, XDH, RP11-746P2.5,
OSBPL9P1, SPAG5, ABCC13, DLX2, CST9LP1, RBMY2TP, CYB5AP4, TAS2R41, DPP9, AC009541.1, UBTFL2, MSANTD4, TIMM17A, IFNL3P1, IMP4, CTD-2134P3.2, H4C3, PHACTR1, C2orf78, HADHA, RP11-83M16.1, RP3-481A17.1, APOBEC1, WDR59, RP11-312J18.3,
RP1-152L7.5, PCGF2, IL2RA, KIF22, BUD31P2, TDRD1, RECQL5, MTND4P10, TCF7L2, PRRC1, GULOP, CICP17, DDAH1, GLI2, RPS29P2, EI24P2, TRBV12-4, CEP95, TPI1P4, TIMELESS, PIGFP2, EFCAB13, CRIPAK, RP11-408E5.6, CTC-523E23.9,
DEFB134, MAPK1IP1L, ILK, DLX5, RNF26, PACS1, H2BW2, SAMD4B, FAP, RP11-220H4.6, AL021546.6, GEMIN4, CKB, OR6R1P, KCNA3, ADRM1, TFAP2E, DNAJC3, METTL25B, CRIP2, GPR153, AP000721.4, F8A1, ELOBP4, DOT1L,
RBM14, TNPO1P2, GPATCH11P1, ILF3, RP11-467J12.2, RP11-432M8.2, MIDN, RPL26L1, PTOV1, PCBP1, RPS15AP7, CUL4AP1, TUBB, AC007389.2, GTF3AP2, RPL5P25, CYP4F23P, ACAT2, THRAP3, NLRP14, B4GALT3, MED1, PRSS55, CHERP, TXNP5,
VCX3B, NECAP1P2, TAAR3P, MUS81, IL18, OR51A5P, ZSCAN9, SPINT3, ERCC3, TMEM94, KCNV2, VCY, VCY1B, USP24, CTDSP1, RNF103, ATXN2L, SMOX, CDCA8, GBX2, PSMB9, MZF1, RANBP3, FBL, NSL1,
ALDOA, CTD-2233C11.3, WDR48, RPSAP65, HSPB2, DNAJC19P1, MTATP6P9, PAK4, DCXR, CIROZ, NTHL1, HMGA1, HNRNPA2B1, PIGY, TMEM237, MARCKSL1, ARL6IP1P2, RP13-228J13.5, SLC25A6, RP11-90E9.1, SCAMP4, ABHD16B, MCRS1, RAB8A, MDC1,
REEP3, RAD23A, ADAM19, EHD1, EWSR1, WDR95P, CALM1P1, DIAPH1, VN1R7P, MTFR2, RP11-757F18.3, FAM220A, EEFSEC, TCF3, IL27, CHTOP, ACOT13, FUS, ARAP3, PAGE4, H3P6, PXN, SEMA3A, PPP4C, HNRNPA0,
SRM, NATD1, ESRP2, CTD-2369P2.12, CAPN15, HMGA1P6, ASF1B, MIOXP1, SF1, H2AX, ZFTA, TOX3, MED22, CMTM3, MRPL4, PHGDH, COG5, CSNK1E, HNRNPAB, KANSL2, RP11-237P21.1, DENND4B, SNRPEP2, PNPLA3, FBRS,
SDR39U1, ECH1, DERL3, TRGVB, COPE, SNAI1, RHOG, FAM229A, POLR2A, RP1-128O3.5, TICAM1, PPOX, TIAL1, LSM12, NONO, FGFRL1, TUBA1B, RNF126, CXorf38, SATL1, RPS15P9, JOSD1, CT476828.20, NGDN, RTL8A,
RP11-348A7.1, NCAPH, SF3A1, EIF3L, SF3B4, CHMP6, C6orf132, SHMT2, EN2, DAXX, KRI1, ZBTB5, ZBTB7B, SIRPB2, HOMER3, CDV3P1, FGF19, NUDT14, TSC2, RNF44, SOX12, TACC3, PLOD3, PIMREG, CCT4
